Organism: Homo sapiens
Source: miEAA, NPInter mature

microRNAs (27):
hsa-miR-130a-3p hsa-miR-130b-3p hsa-miR-142-3p hsa-miR-155-3p hsa-miR-301a-3p hsa-miR-301b-3p hsa-miR-302a-3p hsa-miR-302b-3p hsa-miR-302d-3p hsa-miR-302e hsa-miR-33a-3p hsa-miR-33b-3p hsa-miR-3666 hsa-miR-372-3p hsa-miR-373-3p hsa-miR-4295 hsa-miR-454-3p hsa-miR-499a-3p hsa-miR-520a-5p hsa-miR-520b-3p hsa-miR-520c-3p hsa-miR-520d-5p hsa-miR-520e-3p hsa-miR-520f-3p hsa-miR-5590-3p
hsa-miR-665 hsa-miR-7-2-3p

microRNA set: NONHSAG044877
